# response to oxygen levels

Organism: Rattus norvegicus
Source: Gene Ontology annotations
Aspect: biological process
Further genes annotated only to more specific terms: 561
Evidence codes: IBA biological aspect of ancestor; IEA electronic annotation; IEP expression pattern; ISO sequence orthology; ISS sequence or structural similarity

Any process that results in a change in state or activity of a cell or an organism (in terms of movement, secretion, enzyme production, gene expression, etc.) as a result of a stimulus reflecting the presence, absence, or concentration of oxygen.

Genes annotated directly (10):
- Ggcx (gamma-glutamyl carboxylase): involved in, IEP PMID:3699166
- Gucy1a1 (guanylate cyclase 1 soluble subunit alpha 1): involved in, IBA
- Gucy1a2 (guanylate cyclase 1 soluble subunit alpha 2): involved in, IBA
- Gucy1b1 (guanylate cyclase 1 soluble subunit beta 1): involved in, IBA
- Gucy1b2 (guanylate cyclase 1 soluble subunit beta 2): involved in, ISS; IBA
- Kdr (kinase insert domain receptor): involved in, IEP PMID:15885787
- Mir762 (microRNA 762): involved in, IEA
- Nppb (natriuretic peptide B): involved in, ISO
- Sod2 (superoxide dismutase 2): involved in, IEA
- Vegfa (vascular endothelial growth factor A): involved in, IEP PMID:15885787

Genes annotated directly: acts upstream of or within, ISO (38):
Mir127, Mir15b, Mirlet7b, Mir103a1, Mir155, Mir146b, Mir140, Dpm1, Mir222, Mir146a, Mir16-2, Mir3582, Mir92b, Mirlet7d, Mir10a, Mir107, Mir30b, Mir223, Mir30d, Mir133a1, Mir133b, Mir10b, Mir30e, Mir214, Mir497,
Mir221, Mir365b, Mir126a, Mir132, Mir199a2, Mir21, Mir711, Mir34a, Mir26b, Mir208a, Mir103a2, Abcc9, Mirlet7g

Identifier: GO:0070482
Parent terms: is a response to abiotic stimulus
Child terms with annotated genes: detection of oxygen (4); response to decreased oxygen levels (532); response to increased oxygen levels (66); cellular response to oxygen levels (268)
